Organism: Homo sapiens
Source: DrugCentral

Targets (8):
- PPARD (peroxisome proliferator activated receptor delta): pIC50 4.8; nuclear hormone receptor
- F3 (coagulation factor III, tissue factor): pIC50 4.52; membrane receptor
- FFAR1 (free fatty acid receptor 1): pEC50 5.52; gpcr
- CYP19A1 (cytochrome P450 family 19 subfamily A member 1): pIC50 4.35; enzyme
- PPARG (peroxisome proliferator activated receptor gamma): pKd 5.7; nuclear hormone receptor
- PTGS1 (prostaglandin-endoperoxide synthase 1): pKi 5.4; enzyme
- PPARA (peroxisome proliferator activated receptor alpha): pKd 8.1; nuclear hormone receptor
- FABP3 (fatty acid binding protein 3): pKd 8.56; cytosolic other

Compound: linolenic acid
